sinusitis
Homo sapiens, Harmonizome dataset HPO Gene-Disease Associations

A paranasal sinus disease involving inflammation of the paranasal sinuses resulting from bacterial, fungal, viral infection, allergic or autoimmune issues. Symptoms can include fever, weakness, fatigue, cough and congestion. There may also be mucus drainage in the back of the throat, called postnasal drip. (Human Disease Ontology, DOID_0050127)

Link: http://compbio.charite.de/hpoweb/showterm?id=HP:0000246
Set type: phenotype
Association: gene-phenotype associations by mapping disease genes to disease phenotypes
Measurement: association by data aggregation

Genes (84):
- ACP5 (acid phosphatase 5, tartrate resistant)
- ADA (adenosine deaminase)
- ATM (ATM serine/threonine kinase)
- BLM (BLM RecQ like helicase)
- BLNK (B cell linker)
- BTK (Bruton tyrosine kinase)
- CCDC39 (coiled-coil domain 39 molecular ruler complex subunit)
- CCDC40 (coiled-coil domain 40 molecular ruler complex subunit)
- CD19 (CD19 molecule)
- CD79A (CD79a molecule)
- CD79B (CD79b molecule)
- CD81 (CD81 molecule)
- CFAP298 (cilia and flagella associated protein 298)
- CFI (complement factor I)
- CHD7 (chromodomain helicase DNA binding protein 7)
- CLCN7 (Cl-/H+ antiporter 7)
- CR2 (complement C3d receptor 2)
- CTLA4 (cytotoxic T-lymphocyte associated protein 4)
- CYBA (cytochrome b-245 alpha chain)
- CYBB (cytochrome b-245 beta chain)
- DNAAF1 (dynein axonemal assembly factor 1)
- DNAAF11 (dynein axonemal assembly factor 11)
- DNAAF19 (dynein axonemal assembly factor 19)
- DNAAF2 (dynein axonemal assembly factor 2)
- DNAAF3 (dynein axonemal assembly factor 3)
- DNAAF4 (dynein axonemal assembly factor 4)
- DNAAF5 (dynein axonemal assembly factor 5)
- DNAI1 (dynein axonemal intermediate chain 1)
- DNAI2 (dynein axonemal intermediate chain 2)
- DNAL1 (dynein axonemal light chain 1)
- DNMT3B (DNA methyltransferase 3 beta)
- DOCK8 (dedicator of cytokinesis 8)
- DRC1 (dynein regulatory complex subunit 1)
- DRC2 (dynein regulatory complex subunit 2)
- FCGR3A (Fc gamma receptor IIIa)
- FMR1 (fragile X messenger ribonucleoprotein 1)
- HLA-DPB1 (major histocompatibility complex, class II, DP beta 1)
- HYDIN (HYDIN axonemal central pair apparatus protein)
- ICOS (inducible T cell costimulator)
- IDUA (alpha-L-iduronidase)
- IGHM (immunoglobulin heavy constant mu)
- IGLL1 (immunoglobulin lambda like polypeptide 1)
- IL21R (interleukin 21 receptor)
- IL2RG (interleukin 2 receptor subunit gamma)
- LEMD3 (LEM domain containing 3)
- LRBA (LPS responsive beige-like anchor protein)
- LRRC8A (leucine rich repeat containing 8 VRAC subunit A)
- MGP (matrix Gla protein)
- MS4A1 (membrane spanning 4-domains A1)
- MYD88 (MYD88 innate immune signal transduction adaptor)
- NBN (nibrin)
- NCF1 (neutrophil cytosolic factor 1)
- NCF2 (neutrophil cytosolic factor 2)
- NCF4 (neutrophil cytosolic factor 4)
- NFKB2 (nuclear factor kappa B subunit 2)
- NME8 (NME/NM23 family member 8)
- ODAD1 (outer dynein arm docking complex subunit 1)
- ODAD2 (outer dynein arm docking complex subunit 2)
- PIK3R1 (phosphoinositide-3-kinase regulatory subunit 1)
- PNP (purine nucleoside phosphorylase)
- PRKCD (protein kinase C delta)
- PRTN3 (proteinase 3)
- PTPN22 (protein tyrosine phosphatase non-receptor type 22)
- RPGR (retinitis pigmentosa GTPase regulator)
- RSPH1 (radial spoke head component 1)
- RSPH4A (radial spoke head component 4A)
- RSPH9 (radial spoke head component 9)
- RUNX2 (RUNX family transcription factor 2)
- SEMA3E (semaphorin 3E)
- SNX10 (sorting nexin 10)
- SPAG1 (sperm associated antigen 1)
- TAP1 (transporter 1, ATP binding cassette subfamily B member)
- TAP2 (transporter 2, ATP binding cassette subfamily B member)
- TAPBP (TAP binding protein)
- TCF3 (transcription factor 3)
- TCIRG1 (T cell immune regulator 1, ATPase H+ transporting V0 subunit a3)
- TNFRSF13B (TNF receptor superfamily member 13B)
- TNFRSF13C (TNF receptor superfamily member 13C)
- TNFSF11 (TNF superfamily member 11)
- TNFSF12 (TNF superfamily member 12)
- UNC119 (unc-119 lipid binding chaperone)
- WAS (WASP actin nucleation promoting factor)
- WIPF1 (WAS/WASL interacting protein family member 1)
- ZMYND10 (zinc finger MYND-type containing 10)
